# PMC5894239-12864 2018 4591 MOESM9 ESM.xlsx-ST12 Mir upregulated-Gene Name KLF6

Organism: Homo sapiens
Source: Enrichr library Rummagene transcription factors
Set type: gene sets mined from supplementary tables of open-access papers
Resource: https://rummagene.com/

Genes (467):
ABCD2, ACO2, ACOXL, ACSL3, ACTA1, ACTC1, ADAMTS3, ADH7, ADM2, AGK, AKNA, ALDOA, ALKAL1, AMER3, AMMECR1, AMPD3, ANAPC11, ANGEL2, ANKRA2, ANKRD2, ANKRD23, ANKRD52, ANKS4B, AP2S1, AP3B2,
APOC3, ARF4, ARHGAP42, ARHGEF7, ARID2, ARMCX1, ASCC1, ASCL4, ASH2L, ATG16L1, ATG4A, ATG9B, ATOH7, ATP10D, ATP6V1G2, ATP8A1, ATXN10, B3GNT5, BAIAP2L2, BCL2L1, BFSP2, BGN, BOC, BOD1, BOD1L2,
BRI3BP, BRWD3, BTG2, C1QTNF1, C1QTNF9, C1QTNF9B, CACUL1, CAMK1, CAMK2N1, CAPNS1, CBX7, CCDC146, CCNE2, CCNG1, CD5L, CDC25C, CDKN1B, CDKN2AIP, CDKN2D, CHEK2, CHIC2, CHST9, CKMT1A, CKMT1B, CLDN2,
CLMP, CLPS, CLVS2, CNNM1, COL25A1, COL9A3, COMMD2, CST3, CST9, CST9L, CST9LP1, CTSA, CYB561A3, CYP24A1, CYP3A5, CYP8B1, CYTIP, CYYR1, DALRD3, DCDC2B, DCST1, DCTD, DCX, DDIT4, DESI2,
DGCR6, DGCR6L, DHRS4, DHRS4L1, DHRS4L2, DLEU7, DLGAP1, DMC1, DMRTB1, DOK2, DOLPP1, DUSP4, E2F7, EAF1, ECE2, ECT2, EHD2, EIF5A2, ELK3, EML1, EN1, ENO4, EPS8L3, ERBB4, ESR1,
EVA1A, EXOSC10, F11R, FAM186B, FAM222B, FAM43A, FAN1, FAP, FBXL7, FBXO45, FBXW7, FGF5, FIBCD1, FJX1, FKBP14, FKBP8, FOS, FOXD1, FOXG1, FSTL3, FUNDC2, FUT8, G6PD, GABRA1, GALNT18,
GALNT4, GALNT9, GJB4, GNB3, GNG10, GNG2, GNG5, GNG5B, GOLT1B, GORASP1, GPR137, GPR68, GRAP, GRAPL, GTPBP8, GTSF1, GYS1, GZMA, H3-3A, H3-5, HECTD2, HEPHL1, HMG20A, HNRNPA1, HNRNPA1L2,
HNRNPA1L3, HNRNPD, HOXB9, HOXC4, HPRT1, HRH1, HRK, HRNR, HS6ST1, HSBP1, HSD17B14, HSPB6, HSPB7, IGFBP5, IGSF1, IL1RAPL2, IL6ST, INO80D, IQSEC2, IRX4, IRX5, ISM1, IST1, ITGA11, KANSL1L,
KATNAL2, KBTBD4, KCNAB2, KCNC1, KCNC3, KCNJ6, KCTD15, KCTD17, KCTD2, KIAA1143, KIAA1210, KIT, KLC2, KLHL20, KRT82, LCA5, LGI1, LGI3, LHX8, LIMA1, LIN28A, LMO2, LRRC3, LRRC63, LY6G5B,
LYL1, LYPD4, MAB21L1, MACO1, MAX, MBD2, MBLAC2, MBNL3, MEIS1, MEX3B, MGAT3, MIDN, MIMS1, MKKS, MKRN3, MORC4, MRPS10, MTARC1, MUC15, MX1, MX2, MXD1, MYBL1, MYBPC2, MYLIP,
NADK, NCDN, NDNF, NDUFA11, NEDD4, NFE2L2, NICN1, NKAIN1, NKX6-3, NR6A1, NRAS, NRXN2, NTF3, NUDT3, NUP155, ONECUT3, OR6K2, OSTN, OTX1, P2RY13, PAIP2, PALLD, PAX5, PCBD2, PCK1,
PCLAF, PCMTD1, PDP2, PDSS2, PFN1, PGAP1, PGLYRP1, PGM1, PHACTR4, PHF19, PI4K2B, PIP4K2A, PNO1, POC1B-GALNT4, POLR2J, POLR2J2, POLR2J3, POMGNT1, PPA1, PPARD, PPP1R13B, PPP1R2, PPP1R2B, PPP1R2P1, PPP2R2A,
PRADC1, PRDM1, PRICKLE3, PRIMA1, PRKAR2A, PRKRA, PRRC2A, PSMA4, PSMB6, PTP4A1, PTPN7, PTS, PUSL1, RAB3A, RAB3B, RAP1B, RAP1BL, RARB, RASL10B, RASSF5, RAX, RCN2, REEP3, REPIN1, RFX7,
RFXAP, RHOJ, RNF11, RNF122, RNF146, RNF182, RNF224, RNF34, RNF39, RNF6, ROGDI, RRAD, RRAGA, RS1, RSPO4, RTL6, RUNX3, SBK1, SCML2, SCN1B, SCN9A, SCPEP1, SCRN3, SCRT2, SDK2,
SEC31A, SERPINA5, SESN3, SETD1B, SH3BP5L, SLC10A3, SLC1A4, SLC25A23, SLC25A34, SLC34A1, SLC35D3, SLC52A1, SLC52A2, SLC7A10, SLC7A5, SLC9C1, SLC9D1, SNRPA1, SNTG1, SNX29, SNX29P2, SOCS1, SOD3, SP9, SPAST,
SPATA33, SPRED1, SRP14, SRSF7, SSBP3, SSR2, STEAP1, STEAP1B, STEAP3, STIM2, STX2, SUMF1, SYNGR3, SYP, SYT10, SYT11, SYT13, TAF13, TAFA3, TAS2R14, TENT4A, TENT5A, TFDP1, TFDP3, THSD4,
TIMM17B, TIMP2, TLR9, TMEM100, TMEM14B, TMEM14C, TMEM14DP, TMEM14EP, TMEM200C, TMEM233, TMEM38B, TNFRSF8, TNFSF12, TNFSF12-TNFSF13, TNFSF13, TNFSF8, TNRC6A, TNXA, TNXB, TPBGL, TRAF5, TRAF6, TRARG1, TRIM39, TRIM9,
TRIP13, TRMT2A, TRPV2, TSC22D3, TSPAN4, TSSK1A, TSSK1B, TTLL7, TTPA, TUSC2, TVP23B, TVP23C, TVP23C-CDRT4, UBE2I, UBE2W, UBXN10, UCP3, URM1, UTP14A, UTP14C, UTS2B, VAMP2, VAV3, WSB2, XKR7,
XYLT1, YWHAH, ZBTB37, ZC3H4, ZDHHC20, ZFP36, ZFP36L1, ZFP41, ZFYVE16, ZGLP1, ZMAT2, ZNF143, ZNF277, ZNF385A, ZNF740, ZNHIT6, ZNRF1

Study: PMC5894239
